Organism: Homo sapiens
Source: Orphanet rare diseases and associated genes

Associated genes (1):
- GRID2 (glutamate ionotropic receptor delta type subunit 2): disease-causing germline mutation(s) (loss of function), PMID:23611888

Disease: Autosomal recessive congenital cerebellar ataxia due to GRID2 deficiency
A rare, genetic, slowly progressive neurodegenerative disease resulting from GRID2 deficiency characterized by motor, speech and cognitive delay, hypotonia, truncal and appendicular ataxia, and eye movement abnormalities (tonic upgaze, nystagmus, oculomotor apraxia). Intention tremor may also be associated. Brain imaging reveals progressive cerebellar atrophy with cerebellar flocculus particularly affected.
Identifier: ORPHA:363432
Parent terms: is a Autosomal recessive cerebellar ataxia-pyramidal signs-nystagmus-oculomotor apraxia syndrome; is a Rare syndromic intellectual disability without multiple congenital anomalies/dysmorphic syndrome
